Organism: Saccharomyces cerevisiae S288C
Source: Alliance of Genome Resources disease annotations
Evidence codes: IEA electronic annotation

Associated genes (1):
- TSC11 (TORC2 complex subunit TSC11): implicated via orthology, IEA based on RICTOR (Hsa)

Further genes annotated to more specific terms (9):
- IPL1 (aurora kinase)
- STE6 (ATP-binding cassette a-factor transporter STE6)
- ARC35 (Arc35p)
- HRR25 (serine/threonine protein kinase HRR25)
- FKH1 (forkhead family transcription factor FKH1)
- RAD50 (MRX complex DNA-binding subunit)
- POL30 (proliferating cell nuclear antigen)
- HNT2 (bis(5'-adenosyl)-triphosphatase)
- SCH9 (serine/threonine protein kinase SCH9)

Disease: breast ductal carcinoma
A breast carcinoma that derives from the lining of milk ducts.
Identifier: DOID:3007
Synonyms: BREAST DUCTAL ADENOCARCINOMA; ductal breast carcinoma; duct carcinoma
Parent terms: is a breast carcinoma; is a Ductal Carcinoma
Child terms with annotated genes: invasive ductal carcinoma (9)
